# cerebellar Purkinje cell differentiation

Organism: Homo sapiens
Source: Gene Ontology annotations
Aspect: biological process
Evidence codes: IBA biological aspect of ancestor; IEA electronic annotation; ISS sequence or structural similarity

The process in which neuroblasts acquire specialized structural and/or functional features that characterize the mature cerebellar Purkinje cell. Differentiation includes the processes involved in commitment of a neuroblast to a Purkinje cell fate. A Purkinje cell is an inhibitory GABAergic neuron found in the cerebellar cortex that projects to the deep cerebellar nuclei and brain stem.

Genes annotated directly (6):
- AGTPBP1 (ATP/GTP binding carboxypeptidase 1): involved in, ISS
- ATP7A (ATPase copper transporting alpha): involved in, ISS
- CEND1 (cell cycle exit and neuronal differentiation 1): involved in, IBA
- FAIM2 (Fas apoptotic inhibitory molecule 2): involved in, ISS; IEA
- FOXP2 (forkhead box P2): involved in, IEA
- LHX1 (LIM homeobox 1): involved in, ISS

Identifier: GO:0021702
Parent terms: is a cell differentiation in hindbrain; is a central nervous system neuron differentiation; is a GABAergic neuron differentiation; part of cerebellar Purkinje cell layer formation
